# FOXA3 (human)

Organism: Homo sapiens
Source: Enrichr library TRANSFAC and JASPAR PWMs
Set type: genes with a predicted binding motif of a transcription factor near the promoter
Resource: http://jaspar.genereg.net/html/DOWNLOAD/

Genes (207):
SEPTIN10, ABHD2, ABRAXAS2, ACCS, ACSS3, ADD3, ADRB3, ALOX5AP, ARHGAP17, ARHGAP28, ARLN, ASXL3, ATF7IP2, ATL1, ATP1A4, AZI2, BBS1, C6orf118, C9orf43, CACYBP, CALHM2, CARMIL1, CCDC88A, CCND3, CCNJ,
CCRL2, CD177, CDH12, CDYL, CFAP74, CHAC2, CLIC5, CNNM4, COMMD3, COMMD3-BMI1, COMT, COPG1, COXFA4L3, CPED1, CYP2C18, CYP3A4, CYP3A7, DACH1, DCP2, DDAH1, DDHD1, DEFB121, DIO1, DMXL1, DNAAF4,
EBF3, EDN3, EHHADH, EIF2S1, ENPP2, ERAP1, ERMAP, ETV5, EVA1B, FCAR, FGD1, FPR2, FRAT1, FTCD, FYN, GALP, GAS7, GBF1, GCG, GIGYF2, GINM1, GLA, GLUL, GNAI1, GPRASP1,
GPRASP2, GRB10, GRB2, GSTA4, H3-3B, H3C7, HBD, HDC, HMGCR, HOXA10, HSD3B1, IL1RN, IL33R, IMMT, IMPACT, IQCJ, IQCJ-SCHIP1, ITGAL, KALRN, KCND2, KCNJ15, KIAA1217, KIDINS220, KIFAP3, KLHDC1,
KLHL18, KRTAP24-1, KRTAP3-2, LCK, LDHA, LEKR1, LINC03122, LINC03124, LRRC46, MED1, MED10, MEGF10, MEN1, MIA2, MT4, MTMR1, MYLK3, NACA2, NCAPD3, NDE1, NLGN4X, NOLC1, NRG3, NXF2, NXF2B,
OAZ3, OR51D1, OSGIN2, OTOA, PAK4, PCDHGC3, PCSK1N, PDC, PDCD5, PI4KB, PLET1, PLN, PMAIP1, PPP1CB, PPP1CC, PPP1R10, PRLHR, PROK1, PRPF4, PRR14, PSMD8, RABL6, RAI14, RANBP3L, RAPGEF4,
RASGRP3, RAX, RGS8, RIC1, RMDN3, RPGRIP1L, RPL21, RPSA, RUNX1, SCARF2, SDSL, SERPINA6, SH2B1, SHLD2, SLC2A12, SLC35A2, SLC39A8, SLC61A1, SLCO1B1, SMAP1, SNX12, SPART, SPATA31F1, SPATA8, SPP2,
SRL, SSPN, TASOR2, TBCB, TEX44, TFB2M, TIPARP, TLE3, TLL1, TMED2, TRERF1, TRIM66, TRIT1, TRPM3, TSGA10IP, TTC19, UBALD2, UBE2Q2, UNKL, VPS8, VWA3B, ZC3H13, ZFP2, ZMYND11, ZNF354C,
ZNF383, ZNF438, ZNF585B, ZNF665, ZNF814, ZSCAN2, ZWINT
